Organism: Homo sapiens
Source: Enrichr library Rummagene transcription factors
Set type: gene sets mined from supplementary tables of open-access papers
Resource: https://rummagene.com/

Genes (21):
CXCR4 PDGFRA MYOCD PAX6 TBX3 TBXT FOXA2 PDGFRB MAP2 GBX2 SOX17 TNNT2 NKX2-2 ESRRB KLF2 TFCP2L1 SOX1 PRKCI SALL4 KLF4 PRKCZ

Set: PMC4162745-mmc5.pdf-15-NANOG NANOG
Study: PMC4162745
